# TRIM59

Organism: Homo sapiens
Source: miEAA, NPInter mature

microRNAs (31):
- hsa-miR-374b-3p
- hsa-miR-590-3p
- hsa-miR-340-3p
- hsa-miR-891b
- hsa-miR-338-3p
- hsa-miR-4256
- hsa-miR-3120-3p
- hsa-miR-509-3p
- hsa-miR-33a-3p
- hsa-miR-195-3p
- hsa-miR-1912-3p
- hsa-miR-511-5p
- hsa-miR-30b-3p
- hsa-miR-1296-5p
- hsa-miR-16-2-3p
- hsa-miR-509-3-5p
- hsa-miR-17-3p
- hsa-miR-190a-5p
- hsa-miR-3133
- hsa-miR-769-3p
- hsa-miR-670-3p
- hsa-miR-320b
- hsa-miR-374a-3p
- hsa-miR-4322
- hsa-miR-320c
- hsa-miR-150-3p
- hsa-miR-448
- hsa-miR-320d
- hsa-miR-16-1-3p
- hsa-miR-548m
- hsa-miR-320a-3p
